# GO0006006 glucose metabolic process

Organism: Homo sapiens
Source: miEAA, miRWalk GO mature

microRNAs (151):
hsa-miR-615-3p, hsa-miR-141-3p, hsa-miR-760, hsa-miR-877-3p, hsa-miR-34b-5p, hsa-miR-644a, hsa-miR-222-3p, hsa-miR-3187-3p, hsa-miR-197-3p, hsa-miR-302d-3p, hsa-miR-26a-5p, hsa-miR-19b-3p, hsa-miR-1301-3p, hsa-miR-769-3p, hsa-miR-20a-5p, hsa-miR-1229-3p, hsa-miR-302a-3p, hsa-miR-193b-3p, hsa-miR-30a-5p, hsa-miR-671-5p, hsa-miR-421, hsa-miR-615-5p, hsa-miR-130b-3p, hsa-miR-326, hsa-let-7b-5p,
hsa-miR-520a-3p, hsa-miR-145-5p, hsa-miR-375-3p, hsa-miR-33a-5p, hsa-miR-15b-5p, hsa-miR-423-3p, hsa-let-7a-5p, hsa-miR-20a-3p, hsa-miR-346, hsa-miR-133b, hsa-miR-204-5p, hsa-miR-25-3p, hsa-miR-23b-3p, hsa-miR-143-3p, hsa-miR-128-3p, hsa-let-7e-5p, hsa-miR-425-3p, hsa-miR-335-5p, hsa-miR-125b-5p, hsa-miR-342-5p, hsa-miR-331-3p, hsa-miR-135a-5p, hsa-miR-34c-5p, hsa-miR-18a-3p, hsa-miR-1-3p,
hsa-miR-184, hsa-let-7c-5p, hsa-miR-93-5p, hsa-miR-324-5p, hsa-miR-652-3p, hsa-miR-374b-5p, hsa-miR-155-5p, hsa-miR-29c-3p, hsa-miR-34a-5p, hsa-miR-766-3p, hsa-miR-19a-3p, hsa-miR-370-3p, hsa-miR-31-5p, hsa-miR-324-3p, hsa-miR-1180-3p, hsa-miR-195-5p, hsa-miR-221-3p, hsa-miR-106b-5p, hsa-miR-15a-5p, hsa-miR-150-5p, hsa-miR-122-5p, hsa-miR-92b-3p, hsa-miR-769-5p, hsa-miR-22-3p, hsa-miR-302c-3p,
hsa-miR-16-5p, hsa-miR-93-3p, hsa-miR-148b-3p, hsa-miR-935, hsa-miR-449c-5p, hsa-miR-200a-3p, hsa-miR-99b-5p, hsa-miR-133a-3p, hsa-miR-196a-5p, hsa-miR-7-5p, hsa-miR-17-3p, hsa-miR-342-3p, hsa-miR-205-5p, hsa-miR-3177-3p, hsa-miR-23a-3p, hsa-miR-148a-3p, hsa-miR-30c-5p, hsa-miR-378a-3p, hsa-miR-191-5p, hsa-miR-26b-5p, hsa-miR-423-5p, hsa-miR-328-3p, hsa-miR-501-5p, hsa-miR-103a-3p, hsa-miR-32-5p,
hsa-miR-877-5p, hsa-miR-34b-3p, hsa-miR-92a-3p, hsa-miR-589-5p, hsa-miR-302b-3p, hsa-miR-429, hsa-miR-24-3p, hsa-miR-192-5p, hsa-miR-27b-3p, hsa-miR-1260b, hsa-miR-215-5p, hsa-miR-451a, hsa-miR-520e-3p, hsa-miR-196b-5p, hsa-miR-320a-3p, hsa-miR-10a-5p, hsa-let-7f-5p, hsa-miR-520b-3p, hsa-miR-744-5p, hsa-miR-149-5p, hsa-miR-1296-5p, hsa-miR-1226-3p, hsa-miR-96-5p, hsa-miR-140-5p, hsa-miR-455-3p,
hsa-miR-708-5p, hsa-miR-365a-3p, hsa-miR-29b-2-5p, hsa-miR-320b, hsa-miR-106b-3p, hsa-miR-181d-5p, hsa-miR-98-5p, hsa-miR-330-3p, hsa-miR-149-3p, hsa-miR-296-3p, hsa-miR-29b-3p, hsa-let-7c, hsa-miR-185-5p, hsa-miR-203a-3p, hsa-miR-484, hsa-miR-30e-5p, hsa-miR-21-5p, hsa-let-7g-5p, hsa-miR-17-5p, hsa-miR-181a-5p, hsa-miR-92b-5p, hsa-miR-330-5p, hsa-miR-186-5p, hsa-miR-138-5p, hsa-miR-124-3p,
hsa-miR-125a-5p
